TRPV2
Homo sapiens, miEAA, NPInter mature

microRNAs (5):
hsa-miR-149-3p, hsa-miR-3064-5p, hsa-miR-202-3p, hsa-miR-6504-5p, hsa-miR-223-3p
